impaired myelopoiesis
Mus musculus, Mouse Genome Informatics, Mammalian Phenotype annotations of single-gene genotypes

atypical process of bone marrow cell formation and/or the formation of bone marrow-derived blood cells with the result of fewer of these cells being formed

Identifier: MP:0001602
Synonyms: reduced myelopoiesis
Parent terms: is a abnormal myelopoiesis

Genes whose perturbation gives this phenotype (13):
- Btk (Bruton agammaglobulinemia tyrosine kinase): Btk<xid>/Btk<xid> PMID:15117762
- Cebpe (CCAAT/enhancer binding protein epsilon): Cebpe<tm1Kgx>/Cebpe<tm1Kgx> PMID:9371821
- Csf3 (colony stimulating factor 3 (granulocyte)): Csf3<tm1Ard>/Csf3<tm1Ard> PMID:7521686
- Cxcl12 (C-X-C motif chemokine ligand 12): Cxcl12<tm1Tng>/Cxcl12<tm1Tng> PMID:9689100
- Cxcr4 (C-X-C motif chemokine receptor 4): Cxcr4<tm1Qma>/Cxcr4<tm1Qma> PMID:9689100; Cxcr4<tm1Yzo>/Cxcr4<tm1Yzo> PMID:9634238; Cxcr4<tm3.1Yzo>/Cxcr4<tm3.1Yzo> PMID:21124917
- Flt3l (FMS-like tyrosine kinase 3 ligand): Flt3l<tm1Imx>/Flt3l<tm1Imx> PMID:10828034
- Il13ra1 (interleukin 13 receptor, alpha 1): Il13ra1<tm1Zagh>/Il13ra1<tm1Zagh> PMID:22351937
- Mirc11: Mirc11<tm1Rdhl>/Mirc11<tm1Rdhl> PMID:27084569
- Mmp9 (matrix metallopeptidase 9): Mmp9<tm1Tvu>/Mmp9<tm1Tvu> PMID:12062105
- Nlk (nemo like kinase): Nlk<tm1Tbo>/Nlk<tm1Tbo> PMID:11745377
- Runx1 (runt related transcription factor 1): Runx1<tm1Spe>/Runx1<tm1Spe> PMID:8622955
- Sod2 (superoxide dismutase 2, mitochondrial): Sod2<tm1Leb>/Sod2<tm1Leb> PMID:8790408
- Spi1 (Spi-1 proto-oncogene): Spi1<tm1Rpd>/Spi1<tm1Rpd> PMID:17588474
